# protein C-linked glycosylation via 2'-alpha-mannosyl-L-tryptophan (GO:0018406)

Organism: Mus musculus
Source: miEAA, GO Annotations indirect mature

microRNAs (19):
- mmu-miR-129-5p
- mmu-miR-136-5p
- mmu-miR-149-5p
- mmu-miR-1894-5p
- mmu-miR-30a-5p
- mmu-miR-30b-5p
- mmu-miR-30c-5p
- mmu-miR-30d-5p
- mmu-miR-30e-5p
- mmu-miR-3473c
- mmu-miR-384-5p
- mmu-miR-466b-3p
- mmu-miR-466c-3p
- mmu-miR-466p-3p
- mmu-miR-5098
- mmu-miR-654-3p
- mmu-miR-694
- mmu-miR-709
- mmu-miR-804
